Phenotype: increased salivary adenocarcinoma incidence
Species: Mus musculus
Database: Mouse Genome Informatics, Mammalian Phenotype annotations of single-gene genotypes
Description: greater than the expected number of a malignant neoplasm of the secreting cells of the salivary gland, occurring in a specific population in a given time period
Identifier: MP:0000621
Parent terms: is a increased adenocarcinoma incidence; is a increased salivary gland tumor incidence

Genes whose perturbation gives this phenotype (1):
- Gon4l (gon-4 like): Gon4l<justy>/Gon4l<justy> PMID:23608756
